Organism: Homo sapiens
Source: Rat Genome Database disease ontology annotations
Evidence codes: EXP inferred from experiment; IAGP association of genotype and phenotype

Genes annotated directly (1):
- RIN2 (Ras and Rab interactor 2): EXP from CTD; IAGP from ClinVar; IAGP from OMIM; 3 more

Disease: Macrocephaly, Alopecia, Cutis Laxa, and Scoliosis
Identifier: DOID:9001912
Synonyms: MACS syndrome; RIN2 SYNDROME; tall forehead, sparse hair, skin hyperextensibility, and scoliosis
Parent terms: is a scoliosis; is a cutis laxa; is a Macrocephaly; is a alopecia
